GO term: protein folding in endoplasmic reticulum
Species: Homo sapiens
Database: Gene Ontology annotations
Description: A protein folding process that takes place in the endoplasmic reticulum (ER). Secreted, plasma membrane and organelle proteins are folded in the ER, assisted by chaperones and foldases (protein disulphide isomerases), and additional factors required for optimal folding (ATP, Ca2+ and an oxidizing environment to allow disulfide bond formation).
Identifier: GO:0034975
Synonyms: oxidative protein folding; protein folding in ER
Parent terms: is a protein folding
Aspect: biological process
Evidence codes: IBA biological aspect of ancestor; IDA direct assay; IEA electronic annotation; IMP mutant phenotype; TAS traceable author statement

Genes annotated directly (13):
- PDIA2 (protein disulfide isomerase family A member 2): involved in, TAS PMID:22013210; IEA
- HSP90B1 (heat shock protein 90 beta family member 1): involved in, TAS PMID:22013210
- DNAJC10 (DnaJ heat shock protein family (Hsp40) member C10): involved in, IDA PMID:23769672; IEA
- CALR (calreticulin): involved in, TAS PMID:22013210
- CANX (calnexin): involved in, TAS PMID:22013210
- ERO1A (endoplasmic reticulum oxidoreductase 1 alpha): involved in, IEA; IBA
- HSPA5 (heat shock protein family A (Hsp70) member 5): involved in, TAS PMID:22013210
- PDIA3 (protein disulfide isomerase family A member 3): involved in, TAS PMID:22013210
- P4HB (prolyl 4-hydroxylase subunit beta): involved in, IDA PMID:21091435; IEA
- ERO1B (endoplasmic reticulum oxidoreductase 1 beta): involved in, IDA PMID:21091435; IEA; IBA
- DNAJC3 (DnaJ heat shock protein family (Hsp40) member C3): involved in, IBA
- AGR2 (anterior gradient 2, protein disulphide isomerase family member): acts upstream of or within, IDA PMID:31040128; IMP PMID:31040128
- ERP29 (endoplasmic reticulum protein 29): involved in, IBA

Shown not to apply (1):
- VAPA (VAMP associated protein A): involved in, IMP PMID:18713837
